# 5'-3' DNA helicase activity

Organism: Rattus norvegicus
Source: Gene Ontology annotations
Aspect: molecular function
Evidence codes: IBA biological aspect of ancestor; IEA electronic annotation; ISO sequence orthology; ISS sequence or structural similarity

Unwinding a DNA helix in the 5' to 3' direction, driven by ATP hydrolysis.

Genes annotated directly (5):
- Dna2 (DNA replication helicase/nuclease 2): enables, ISS
- Pif1 (PIF1 5'-to-3' DNA helicase): enables, IEA; IBA; ISO
- Slc25a16 (solute carrier family 25 member 16): enables, ISS
- Helz2 (helicase with zinc finger 2): enables, IBA
- Ighmbp2 (immunoglobulin mu DNA binding protein 2): enables, IEA; ISS; IBA; ISO

Genes annotated directly: enables, IEA; ISO (8):
- Ddx11 (DEAD/H-box helicase 11)
- Helb (DNA helicase B)
- Ercc2 (ERCC excision repair 2, TFIIH core complex helicase subunit)
- Upf1 (UPF1, RNA helicase and ATPase)
- Zgrf1 (zinc finger, GRF-type containing 1)
- Brip1 (BRCA1 interacting DNA helicase 1)
- Setx (senataxin)
- Twnk (twinkle mtDNA helicase)

Identifier: GO:0043139
Synonyms: 5' to 3' DNA helicase activity; ATP-dependent 5' to 3' DNA helicase activity; ATP-dependent 5'-3' DNA helicase activity
Parent terms: is a DNA helicase activity
